Organism: Mus musculus
Source: Alliance of Genome Resources disease annotations
Evidence codes: IEA electronic annotation

Associated genes (10):
- Cyp2c38 (cytochrome P450, family 2, subfamily c, polypeptide 38): implicated via orthology, IEA based on CYP2C9 (Hsa)
- Cyp2c37 (cytochrome P450, family 2. subfamily c, polypeptide 37): implicated via orthology, IEA based on CYP2C9 (Hsa)
- Cyp2c29 (cytochrome P450, family 2, subfamily c, polypeptide 29): implicated via orthology, IEA based on CYP2C9 (Hsa)
- Cyp2a4 (cytochrome P450, family 2, subfamily a, polypeptide 4): implicated via orthology, IEA based on CYP2A6 (Hsa)
- Cyp2c50 (cytochrome P450, family 2, subfamily c, polypeptide 50): implicated via orthology, IEA based on CYP2C9 (Hsa)
- Cyp2a12 (cytochrome P450, family 2, subfamily a, polypeptide 12): implicated via orthology, IEA based on CYP2A6 (Hsa)
- Cyp2a22 (cytochrome P450, family 2, subfamily a, polypeptide 22): implicated via orthology, IEA based on CYP2A6 (Hsa)
- Cyp2c39 (cytochrome P450, family 2, subfamily c, polypeptide 39): implicated via orthology, IEA based on CYP2C9 (Hsa)
- Vkorc1 (vitamin K epoxide reductase complex, subunit 1): implicated via orthology, IEA based on VKORC1 (Hsa)
- Cyp2a5 (cytochrome P450, family 2, subfamily a, polypeptide 5): implicated via orthology, IEA based on CYP2A6 (Hsa)

Disease: warfarin resistance
An inherited metabolic disorder that is characterized by a high tolerance for the drug warfarin.
Identifier: DOID:0080665
Synonyms: Coumarin Resistance; poor metabolism of coumarin
Parent terms: is a inherited metabolic disorder
